microRNA set: MIR5998
Species: Arabidopsis thaliana
Database: miEAA, miRBase Family precursor

microRNAs (2):
ath-MIR5998a, ath-MIR5998b
